Organism: Homo sapiens
Source: Probes & Drugs

Targets (4):
- PDE10A (phosphodiesterase 10A): biochemical pActivity 5.41
- PDE2A (phosphodiesterase 2A): biochemical pActivity 9.2; cellular pActivity 9.28
- PDE5A (phosphodiesterase 5A): biochemical pActivity 4.58
- PDE7B (phosphodiesterase 7B): biochemical pActivity 4.92

Compound: CHEMBL2381188
